Gene set: Response to Molecule of Bacterial Origin (GO:0002237)
Species: Homo sapiens
Database: Enrichr library GO Biological Process 2026
Set type: genes annotated to a Gene Ontology biological process
Resource: http://www.geneontology.org/

Genes (67):
ACOD1 ADAM17 AHR C4B CD14 CD24 CD6 CITED1 CPS1 CXCL2 CXCL8 CYP27B1 CYRIB ERBIN F2R FBXO3 FER FOXP1 FZD5 GCH1 GPR31 HMGB2 HNRNPA0 IFNAR1 IL10
IL12A IL1B IL23R IL6 INAVA IRAK1 IRAK3 LBP LGALS9 LIAS LY96 MAPKAPK2 MAPKAPK3 NOCT NOS1 NOS2 NOS3 NR1I2 OTUD5 PALM3 PELI1 PRDX3 PTPN22 RPS6KA3 S100A14
S100A7 S100A8 SELE SELP SLC11A1 SLPI SMAD6 SNCA SRR TAB2 TIRAP TLR4 TLR9 TNFAIP3 TNFRSF11A TRIB1 TRIM6
